atypical follicular adenoma
Homo sapiens, Harmonizome dataset DISEASES Text-mining Gene-Disease Association Evidence Scores

Set type: disease
Association: gene-disease associations from automated text-mining of biomedical literature
Measurement: association by text-mining

Genes (7):
- CHGA (chromogranin A)
- SYP (synaptophysin)
- CDKN1A (cyclin dependent kinase inhibitor 1A)
- ENO2 (enolase 2)
- TG (thyroglobulin)
- TP53 (tumor protein p53)
- CALCA (calcitonin related polypeptide alpha)
